Organism: Xenopus laevis
Source: Gene Ontology annotations
Aspect: molecular function
Evidence codes: IEA electronic annotation

Genes annotated directly (3):
- impdh1.L: enables, IEA
- impdh2.S: enables, IEA
- impdh2.L: enables, IEA

GO term: IMP dehydrogenase activity
Catalysis of the reaction: inosine 5'-phosphate + NAD+ + H2O = xanthosine 5'-phosphate + NADH + H+.
Identifier: GO:0003938
Parent terms: is a oxidoreductase activity, acting on the CH-OH group of donors, NAD or NADP as acceptor
